axial musculature
Mus musculus, Alliance of Genome Resources curated wild-type expression

Identifier: EMAPA:18166
Parent terms: part of vertebral axis musculature; part of skeletal musculature
Child terms with annotated genes: axial muscle (136); psoas major (2); psoas minor (2); serratus muscle (4)
Aspect: anatomical structure

Genes expressed here (142):
- Col2a1 (collagen, type II, alpha 1): (TS23, RNA in situ) PMID:8405667; (TS25, RNA in situ) PMID:8405667
- Cyb5b (cytochrome b5 type B): (TS23, RNA in situ) PMID:21267068
- Tnnt3 (troponin T3, skeletal, fast): (TS24, RNA in situ) PMID:11331973
- Myc (Myc proto-oncogene, bHLH transcription factor): (TS23, RNA in situ) PMID:21267068
- Dnmt3b (DNA methyltransferase 3B): (TS23, RNA in situ) PMID:21267068
- Atp5mg (ATP synthase membrane subunit g): (TS23, RNA in situ) PMID:21267068
- Nefl (neurofilament, light polypeptide): (TS23, RNA in situ) PMID:21267068
- Zbtb35 (zinc finger and BTB domain containing 35): (TS23, RNA in situ) PMID:21267068
- Fat3 (FAT atypical cadherin 3): (TS23, RNA in situ) PMID:21267068
- Rai14 (retinoic acid induced 14): (TS23, RNA in situ) PMID:21267068
- Ifrd1 (interferon-related developmental regulator 1): (TS23, RNA in situ) PMID:21267068
- Spdl1 (spindle apparatus coiled-coil protein 1): (TS23, RNA in situ) PMID:21267068
- Mcrip2 (MAPK regulated corepressor interacting protein 2): (TS23, RNA in situ) PMID:21267068
- Angptl4 (angiopoietin-like 4): (TS23, RNA in situ) PMID:21267068
- Mettl13 (methyltransferase 13, eEF1A lysine and N-terminal methyltransferase): (TS23, RNA in situ) PMID:21267068
- Prcp (prolylcarboxypeptidase (angiotensinase C)): (TS23, RNA in situ) PMID:21267068
- Farsb (phenylalanyl-tRNA synthetase, beta subunit): (TS23, RNA in situ) PMID:21267068
- Fap (fibroblast activation protein): (TS23, RNA in situ) PMID:21267068
- Ak2 (adenylate kinase 2): (TS23, RNA in situ) PMID:21267068
- Mthfd1 (methylenetetrahydrofolate dehydrogenase (NADP+ dependent), methenyltetrahydrofolate cyclohydrolase, formyltetrahydrofolate synthase): (TS23, RNA in situ) PMID:21267068
- Mybbp1a (MYB binding protein (P160) 1a): (TS23, RNA in situ) PMID:21267068
- Uqcrc1 (ubiquinol-cytochrome c reductase core protein 1): (TS23, RNA in situ) PMID:21267068
- Ncapg2 (non-SMC condensin II complex, subunit G2): (TS23, RNA in situ) PMID:21267068
- Tbrg4 (transforming growth factor beta regulated gene 4): (TS23, RNA in situ) PMID:21267068
- Fgf6 (fibroblast growth factor 6): (TS22, RNA in situ) PMID:8344469; (TS23, RNA in situ) PMID:8223280
- Gtf2ird1 (general transcription factor II I repeat domain-containing 1): (TS25, immunohistochemistry) PMID:12971990
- Slc35a4 (solute carrier family 35, member A4): (TS23, RNA in situ) PMID:21267068
- Pno1 (partner of NOB1 homolog): (TS23, RNA in situ) PMID:21267068
- Atf5 (activating transcription factor 5): (TS23, RNA in situ) PMID:21267068
- Adarb2 (adenosine deaminase, RNA-specific, B2): (TS23, RNA in situ) PMID:21267068
- Cxcl12 (C-X-C motif chemokine ligand 12): (TS23, RNA in situ) PMID:21267068
- Fzd4 (frizzled class receptor 4): (TS23, RNA in situ) PMID:21267068
- C1qbp (complement component 1, q subcomponent binding protein): (TS23, RNA in situ) PMID:21267068
- Arxes1 (adipocyte-related X-chromosome expressed sequence 1): (TS23, RNA in situ) PMID:21267068
- Lpar2 (lysophosphatidic acid receptor 2): (TS23, RNA in situ) PMID:21267068
- Srfbp1 (serum response factor binding protein 1): (TS23, RNA in situ) PMID:21267068
- Ints4 (integrator complex subunit 4): (TS23, RNA in situ) PMID:21267068
- Nhp2 (NHP2 ribonucleoprotein): (TS23, RNA in situ) PMID:21267068
- Ccnb2 (cyclin B2): (TS23, RNA in situ) PMID:21267068
- Wdr43 (WD repeat domain 43): (TS23, RNA in situ) PMID:21267068
- Pik3r3 (phosphoinositide-3-kinase regulatory subunit 3): (TS25, northern) PMID:7542745
- Dag1 (dystroglycan 1): (TS23, RNA in situ) PMID:8589441
- Slc5a6 (solute carrier family 5 (sodium-dependent vitamin transporter), member 6): (TS23, RNA in situ) PMID:21267068
- Art5 (ADP-ribosyltransferase 5): (TS23, RNA in situ) PMID:21267068
- Gpd1 (glycerol-3-phosphate dehydrogenase 1 (soluble)): (TS23, RNA in situ) PMID:21267068
- Mtap (methylthioadenosine phosphorylase): (TS23, RNA in situ) PMID:21267068
- Txnrd1 (thioredoxin reductase 1): (TS23, RNA in situ) PMID:21267068
- Snw1 (SNW domain containing 1): (TS23, RNA in situ) PMID:21267068
- Tgfbi (transforming growth factor, beta induced): (TS24, RNA in situ) PMID:12963107
- Rab31 (RAB31, member RAS oncogene family): (TS23, RNA in situ) PMID:21267068
- Uck2 (uridine-cytidine kinase 2): (TS23, RNA in situ) PMID:21267068
- Usp14 (ubiquitin specific peptidase 14): (TS23, RNA in situ) PMID:21267068
- Tnnt1 (troponin T1, skeletal, slow): (TS24, RNA in situ) PMID:11331973
- C1qtnf3 (C1q and tumor necrosis factor related protein 3): (TS23, RNA in situ) PMID:21267068
- Gstm5 (glutathione S-transferase, mu 5): (TS23, RNA in situ) PMID:21267068
- Timm50 (translocase of inner mitochondrial membrane 50): (TS23, RNA in situ) PMID:21267068
- Ren1 (renin 1 structural): (TS23, RNA in situ) PMID:21267068
- Pik3r2 (phosphoinositide-3-kinase regulatory subunit 2): (TS25, northern) PMID:7542745
- Imp4 (IMP4, U3 small nucleolar ribonucleoprotein): (TS23, RNA in situ) PMID:21267068
- Rspo2 (R-spondin 2): (TS23, RNA in situ) PMID:21267068
- Echs1 (enoyl Coenzyme A hydratase, short chain, 1, mitochondrial): (TS23, RNA in situ) PMID:21267068
- Cinp (cyclin dependent kinase 2 interacting protein): (TS23, RNA in situ) PMID:21267068
- Cttnbp2nl (CTTNBP2 N-terminal like): (TS23, RNA in situ) PMID:21267068
- H1f10 (H1.10 linker histone): (TS23, RNA in situ) PMID:21267068
- Ndufa9 (NADH:ubiquinone oxidoreductase subunit A9): (TS23, RNA in situ) PMID:21267068
- Slc5a3 (solute carrier family 5 (inositol transporters), member 3): (TS23, RNA in situ) PMID:21267068
- Dmd (dystrophin, muscular dystrophy): (TS23, RNA in situ) PMID:1429837
- Slc25a39 (solute carrier family 25, member 39): (TS23, RNA in situ) PMID:21267068
- Fh1 (fumarate hydratase 1): (TS23, RNA in situ) PMID:21267068
- Sdr42e1 (short chain dehydrogenase/reductase family 42E, member 1): (TS23, RNA in situ) PMID:21267068
- Phf11d (PHD finger protein 11D): (TS23, RNA in situ) PMID:21267068
- Htra1 (HtrA serine peptidase 1): (TS23, RNA in situ) PMID:21267068
- Mrpl15 (mitochondrial ribosomal protein L15): (TS23, RNA in situ) PMID:21267068
- Bmp3 (bone morphogenetic protein 3): (TS23, RNA in situ) PMID:21267068
- Mrps27 (mitochondrial ribosomal protein S27): (TS23, RNA in situ) PMID:21267068
- Stat1 (signal transducer and activator of transcription 1): (TS23, RNA in situ) PMID:21267068
- Znrd2 (zinc ribbon domain containing 2): (TS23, RNA in situ) PMID:21267068
- Pdgfrl (platelet-derived growth factor receptor-like): (TS23, RNA in situ) PMID:21267068
- Mtch2 (mitochondrial carrier 2): (TS23, RNA in situ) PMID:21267068
- Acaca (acetyl-Coenzyme A carboxylase alpha): (TS23, RNA in situ) PMID:21267068
- Col15a1 (collagen, type XV, alpha 1): (TS23, RNA in situ) PMID:21267068
- Xrcc6 (X-ray repair cross complementing 6): (TS23, RNA in situ) PMID:21267068
- Prg4 (proteoglycan 4 (megakaryocyte stimulating factor, articular superficial zone protein)): (TS23, RNA in situ) PMID:21267068
- Pgd (phosphogluconate dehydrogenase): (TS23, RNA in situ) PMID:21267068
- Smoc1 (SPARC related modular calcium binding 1): (TS23, RNA in situ) PMID:21267068
- Timcc (TIM double twin CX3C motif chaperone): (TS23, RNA in situ) PMID:21267068
- Adh1 (alcohol dehydrogenase 1 (class I)): (TS23, RNA in situ) PMID:21267068
- Ca13 (carbonic anhydrase 13): (TS23, RNA in situ) PMID:21267068
- Psma3 (proteasome subunit alpha 3): (TS23, RNA in situ) PMID:21267068
- Dctpp1 (dCTP pyrophosphatase 1): (TS23, RNA in situ) PMID:21267068
- Irs4 (insulin receptor substrate 4): (TS23, RNA in situ) PMID:21267068
- Acadl (acyl-Coenzyme A dehydrogenase, long-chain): (TS23, RNA in situ) PMID:21267068
- Rcl1 (RNA terminal phosphate cyclase-like 1): (TS23, RNA in situ) PMID:21267068
- Amd1 (S-adenosylmethionine decarboxylase 1): (TS23, RNA in situ) PMID:21267068
- Ruvbl2 (RuvB-like AAA ATPase 2): (TS23, RNA in situ) PMID:21267068
- Slc16a1 (solute carrier family 16 (monocarboxylic acid transporters), member 1): (TS23, RNA in situ) PMID:21267068
- Bccip (BRCA2 and CDKN1A interacting protein): (TS23, RNA in situ) PMID:21267068
- Pitrm1 (pitrilysin metallepetidase 1): (TS23, RNA in situ) PMID:21267068
- Pitx2 (paired-like homeodomain transcription factor 2): (TS22, knock-in reporter) PMID:17166778
- Col6a5 (collagen, type VI, alpha 5): (TS23, RNA in situ) PMID:21267068
- Lyar (Ly1 antibody reactive clone): (TS23, RNA in situ) PMID:21267068
- Epha3 (Eph receptor A3): (TS23, RNA in situ) PMID:21267068
- Ivns1abp (influenza virus NS1A binding protein): (TS23, RNA in situ) PMID:21267068
- Actc1 (actin, alpha, cardiac muscle 1): (TS22, RNA in situ) PMID:1723680
- Mrpl20 (mitochondrial ribosomal protein L20): (TS23, RNA in situ) PMID:21267068
- Nt5dc2 (5'-nucleotidase domain containing 2): (TS23, RNA in situ) PMID:21267068
- Fgfr4 (fibroblast growth factor receptor 4): (TS22, RNA in situ) PMID:1723680
- Apln (apelin): (TS23, RNA in situ) PMID:21267068
- Aprt (adenine phosphoribosyl transferase): (TS23, RNA in situ) PMID:21267068
- Aco2 (aconitase 2, mitochondrial): (TS23, RNA in situ) PMID:21267068
- Acot1 (acyl-CoA thioesterase 1): (TS23, RNA in situ) PMID:21267068
- Pik3r1 (phosphoinositide-3-kinase regulatory subunit 1): (TS25, northern) PMID:7542745
- Pparg (peroxisome proliferator activated receptor gamma): (TS23, RNA in situ) PMID:21267068
- Adipoq (adiponectin, C1Q and collagen domain containing): (TS23, RNA in situ) PMID:21267068
- Immt (inner membrane protein, mitochondrial): (TS23, RNA in situ) PMID:21267068
- Nampt (nicotinamide phosphoribosyltransferase): (TS23, RNA in situ) PMID:21267068
- Atp6v1b1 (ATPase, H+ transporting, lysosomal V1 subunit B1): (TS23, RNA in situ) PMID:21267068
- Chrng (cholinergic receptor, nicotinic, gamma polypeptide): (TS22, RNA in situ) PMID:16826520
- Nes (nestin): (TS23, immunohistochemistry) PMID:19302980
- Sod2 (superoxide dismutase 2, mitochondrial): (TS23, RNA in situ) PMID:21267068
- Mmgt1 (membrane magnesium transporter 1): (TS23, RNA in situ) PMID:21267068
- Gusb (glucuronidase, beta): (TS23, RNA in situ) PMID:21267068
- Cds1 (CDP-diacylglycerol synthase 1): (TS23, RNA in situ) PMID:21267068
- Slc26a7 (solute carrier family 26, member 7): (TS23, RNA in situ) PMID:21267068
- Mettl16 (methyltransferase 16, N6-methyladenosine): (TS23, RNA in situ) PMID:21267068
- Adpgk (ADP-dependent glucokinase): (TS23, RNA in situ) PMID:21267068
- Lgals3bp (lectin, galactoside-binding, soluble, 3 binding protein): (TS23, RNA in situ) PMID:21267068
- Timm8b (translocase of inner mitochondrial membrane 8B): (TS23, RNA in situ) PMID:21267068
- Galnt17 (polypeptide N-acetylgalactosaminyltransferase 17): (TS23, RNA in situ) PMID:21267068
- Aplp2 (amyloid beta precursor-like protein 2): (TS23, RNA in situ) PMID:21267068
- Proser2 (proline and serine rich 2): (TS23, RNA in situ) PMID:21267068
- Lifr (LIF receptor alpha): (TS23, RNA in situ) PMID:21267068
- Haus4 (HAUS augmin-like complex, subunit 4): (TS23, RNA in situ) PMID:21267068
- Cebpa (CCAAT/enhancer binding protein alpha): (TS23, RNA in situ) PMID:21267068
- Acsl5 (acyl-CoA synthetase long-chain family member 5): (TS23, RNA in situ) PMID:21267068
- Smyd5 (SET and MYND domain containing 5): (TS23, RNA in situ) PMID:21267068
- Ngly1 (N-glycanase 1): (TS23, RNA in situ) PMID:21267068
- Gcsh (glycine cleavage system protein H (aminomethyl carrier)): (TS23, RNA in situ) PMID:21267068
- F3 (coagulation factor III, tissue factor): (TS23, RNA in situ) PMID:21267068
- Arhgap36 (Rho GTPase activating protein 36): (TS23, RNA in situ) PMID:21267068
- Edar (ectodysplasin-A receptor): (TS23, RNA in situ) PMID:21267068
- Mgst1 (microsomal glutathione S-transferase 1): (TS23, RNA in situ) PMID:21267068

Further genes annotated to more specific terms (123):
Acta2, Actn2, Adamts5, Adamtsl5, Adm, Agrn, Ahr, Ankrd1, Ankrd2, Arx, Atp2a1, Atxn3, Baalc, Bmp5, Ca9, Capn6, Cdh15, Cdkn1c, Ceacam1, Cep164, Chrna1, Cited1, Cmklr1, Cryab, Csrp3,
Des, Dmwd, Dnm1, Eno3, Eya2, Fgf5, Fgfrl1, Flnc, Fn1, Gap43, Gclc, Gdnf, Gja1, Gja5, Gjd4, Grb10, Grb14, Hjv, Hpn, Igf1, Itga6, Jade1, Lama2, Ldb3, Lmna,
Lrrc32, Mc1r, Mef2b, Meg3, Meox2, Met, Mirg, Musk, Myf5, Myh3, Myh7, Myh7b, Myl1, Myl3, Myod1, Myog, Myoz1, Nat10, Nbn, Ncam1, Ndrg2, Nefh, Nefm, Ntn1, Nxpe2,
Pax7, Pdgfa, Pdlim7, Peg10, Pmp22, Popdc2, Prkaca, Prkar1a, Prkd3, Prox1, Prrx1, Pygm, Rapsn, Rasl11b, Rian, Ribc2, Rnd3, Rrad, Rtl1, Rxrg, Scx, Sema3b, Serpina5, Set, Six1,
Smtnl1, Sox8, St6galnac6, Stx1a, Sun1, Sun2, Sv2a, Sv2b, Sv2c, Syn1, Syn2, Syn3, Syne1, Syp, Tead4, Tgfb1, Tgfb1i1, Thbs4, Tmem14c, Trim54, Utrn, Vegfb, Zfp354c
